SB-202620
Homo sapiens, Probes & Drugs

Targets (13):
- ACVR1B (activin A receptor type 1B): inhibitor; biochemical pActivity 6.48
- ALOX5 (arachidonate 5-lipoxygenase): biochemical pActivity 6.3
- MAPK10 (mitogen-activated protein kinase 10): inhibitor; biochemical pActivity 6.39
- MAPK11 (mitogen-activated protein kinase 11): biochemical pActivity 6.31
- MAPK12 (mitogen-activated protein kinase 12): biochemical pActivity 6.31
- MAPK13 (mitogen-activated protein kinase 13): biochemical pActivity 6.31
- MAPK14 (mitogen-activated protein kinase 14): biochemical pActivity 6.31
- MAPK9 (mitogen-activated protein kinase 9): inhibitor; biochemical pActivity 6.06
- MAPKAPK2 (MAPK activated protein kinase 2): inhibitor; biochemical pActivity 7.13
- RIPK2 (receptor interacting serine/threonine kinase 2): inhibitor; biochemical pActivity 7.32
- RIPK3 (receptor interacting serine/threonine kinase 3): inhibitor; biochemical pActivity 5.94
- TESK2 (testis associated actin remodelling kinase 2): inhibitor; biochemical pActivity 5.79
- TGFBR1 (transforming growth factor beta receptor 1): inhibitor; biochemical pActivity 5.79
